Phenotype: artery stenosis
Species: Mus musculus
Database: Mouse Genome Informatics, Mammalian Phenotype annotations of single-gene genotypes
Description: abnormal constriction or narrowing of one or more arteries
Identifier: MP:0006135
Parent terms: is a abnormal artery morphology; is a vascular stenosis
Child terms with annotated genes: coronary artery stenosis (1); spiral modiolar artery stenosis (1); pulmonary artery stenosis (9); supravalvar pulmonary trunk stenosis (2); aorta stenosis (20); umbilical artery stenosis (2); pharyngeal arch artery stenosis (1)

Genes whose perturbation gives this phenotype (8):
- Abcc9 (ATP-binding cassette, sub-family C member 9): Abcc9<tm1Cfb>/Abcc9<tm1Cfb> PMID:12122112
- Brd2 (bromodomain containing 2): Brd2<em1(IMPC)Wtsi>/Brd2<em1(IMPC)Wtsi>
- Dll1 (delta like canonical Notch ligand 1): Dll1<tm1Gos>/Dll1<tm2Gos> PMID:19144989
- Efemp2 (epidermal growth factor-containing fibulin-like extracellular matrix protein 2): Efemp2<tm1Dgen>/Efemp2<tm1Dgen> PMID:16478991
- Eln (elastin): Eln<tm1Dyl>/Eln<tm1Dyl> PMID:9607766; Eln<tm1Dyl>/Eln<+> PMID:14597767
- Gper1 (G protein-coupled estrogen receptor 1): Gper1<tm1.1Lmlf>/Gper1<tm1.1Lmlf> PMID:18845638
- Il1rn (interleukin 1 receptor antagonist): Il1rn<tm1Nick>/Il1rn<tm1Nick> PMID:10637274
- Rras (RAS oncogene related): Rras<Gt(OST24882)Lex>/Rras<Gt(OST24882)Lex> PMID:16286923

Further genes annotated to more specific terms (32):
- b2b1432Clo
- Map2k1 (mitogen-activated protein kinase kinase 1)
- Dll4 (delta like canonical Notch ligand 4)
- Zfpm2 (zinc finger protein, multitype 2)
- Lox (lysyl oxidase)
- Pcdha9 (protocadherin alpha 9)
- b2b191Clo
- Psen1 (presenilin 1)
- Sdc2 (syndecan 2)
- b2b942Clo
- Hoxa13 (homeobox A13)
- b2b3183Clo
- Xrcc5 (X-ray repair complementing 5)
- Sgcd (sarcoglycan, delta (dystrophin-associated glycoprotein))
- Cxcr4 (C-X-C motif chemokine receptor 4)
- Dnai1 (dynein axonemal intermediate chain 1)
- Krit1 (KRIT1, ankyrin repeat containing)
- Hey2 (hairy/enhancer-of-split related with YRPW motif 2)
- Ccm2 (cerebral cavernous malformation 2)
- Apoe (apolipoprotein E)
- Gata4 (GATA binding protein 4)
- Actn2 (actinin alpha 2)
- Cpe (carboxypeptidase E)
- Sap130 (Sin3A associated protein 130)
- Cited2 (Cbp/p300-interacting transactivator, with Glu/Asp-rich carboxy-terminal domain, 2)
- Rxra (retinoid X receptor alpha)
- Gata5 (GATA binding protein 5)
- b2b1298Clo
- Col4a2 (collagen, type IV, alpha 2)
- Cntrl (centriolin)
- b2b370Clo
- Adm (adrenomedullin)
